Organism: Homo sapiens
Source: Harmonizome dataset GO Cellular Component Annotations
Set type: cellular component
Association: gene-cellular component associations from curated gene annotations
Measurement: association by literature curation

Genes (10):
- PIP5K1A (phosphatidylinositol-4-phosphate 5-kinase type 1 alpha)
- TUT1 (terminal uridylyl transferase 1, U6 snRNA-specific)
- CPSF4 (cleavage and polyadenylation specific factor 4)
- CPSF1 (cleavage and polyadenylation specific factor 1)
- WDR33 (WD repeat domain 33)
- CPSF3 (cleavage and polyadenylation specific factor 3)
- CSNK1A1 (casein kinase 1 alpha 1)
- CPSF2 (cleavage and polyadenylation specific factor 2)
- CSTF2 (cleavage stimulation factor subunit 2)
- FIP1L1 (factor interacting with PAPOLA and CPSF1)

Gene set: mrna cleavage and polyadenylation specificity factor complex
A multisubunit complex that binds to the canonical AAUAAA hexamer and to U-rich upstream sequence elements on the pre-mRNA, thereby stimulating the otherwise weakly active and nonspecific polymerase to elongate efficiently RNAs containing a poly(A) signal. (Gene Ontology, GO_0005847)
Link: http://amigo.geneontology.org/amigo/term/GO:0005847
